Transcription factor: ZC3H8 (zinc finger CCCH-type containing 8)
Species: Homo sapiens
Database: ChEA3 tissue library, brain
Content: genes co-expressed with the factor in samples of this tissue

Co-expressed genes (300):
CFAP251 ZNF26 SHOX HNRNPA1P54 MACC1 SLC2A4 RP5-994D16.11 SLC4A1 ZNG1C RP11-467M13.3 LIPH RP1-197J16.1 RP11-38O23.4 RP11-435O11.5 BTBD7P1 OR5BD1P RPS29P24 CFTRP2 RP11-402G3.6 GBP1P1 ZNF688 CNOT4P1 PPM1N RP11-248E9.1 RP1-20N18.10
OR7A18P MS4A13 IGHVIII-44 RP11-715G15.2 RP11-200A13.1 CHST12 RP11-507F16.1 METTL21A PYDC2 MSR1 CTD-2535P7.2 RP11-222O23.1 FADS3 RPLP0P2 CHCHD2P4 RP11-321E2.12 DUX4L21 GSTA6P RP11-244C20.2 RP11-159K7.1 RP11-438N5.4 RPL36P20 RP11-556I14.3 EFL1P2 RP11-323I14__A.1
RP1-188K17.2 ARL2BPP8 OFD1P9Y OR13C8 RP11-56L13.4 RP11-359P18.2 RP11-90K18.1 RP11-1072C15.7 RP11-484L7.1 AC010086.1 AC010468.3 RP11-80N2.2 MTATP6P29 RBMY2GP RP11-814M22.2 PPARA IGHVII-74-1 GDPGP1 PRAMEF30P OR9Q2 DUXAP11 RP11-191A15.2 MTCO2P32 RP11-32A1.2 KRTAP25-1
SPTLC1P2 RP11-325M4.2 MTND3P12 RPEP5 LL0XNC01-105G4.3 RP11-471G13.5 RP11-180I4.1 IGHV3-16 ELL2P2 RP11-558F24.2 RP11-407A16.8 RP11-189G24.2 RP11-665E10.3 NDUFB4P7 MTCO2P1 MTND3P9 RP11-95P2.4 OR4S2 CTD-2593A12.3 DEFB106A NDUFB9P3 RP11-191A15.1 RP4-593A12.1 RP11-629O1.4 RP13-526J3.1
RP1-127L4.10 RP11-438F14.10 VN1R53P RP11-782E2.2 RP11-767C6.1 RP3-491M17.1 REXO1L6P RP11-657G5.2 OR6K5P AC123900.2 RP11-1081K18.1 MTND3P4 OR2W4P YPEL5P1 CDY19P USP9YP32 USP9YP7 KIR2DS5 IGHV3OR16-15 RP11-151M7.1 CFTRP3 TOMM22P6 PPP1R26P5 AC087499.9 RP11-359H3.4
RAB9AP2 CST12P RP11-435I3.1 TEX13A DEFB127 GM2AP1 PDE11A CHCHD4P2 RP11-157B13.1 RP11-157B13.14 RP11-573M3.4 BTG3P1 RP11-344A7.1 GSTA12P AC005040.3 RP11-113D19.9 RP11-393K12.4 MED14P1 RPL12P46 MTND2P20 OR4K13 OR7G2 OR9G2P CYP2C61P RP11-1281K21.10
RP11-200A13.3 DNASE1 RP11-170L9.1 OR10S1 OSBPL9P5 POTEB2 RBMY2YP RP11-693I21.1 OR4A50P CTC-258N23.3 CYCSP26 RP11-696N14.3 RP11-312A15.1 RP11-876F14.2 GNG5P5 OR5AP1P RPL39P28 CHCHD2P1 RP13-644M16.3 MRPS18BP1 RP11-745K9.2 NR1H5P RP3-358H7.1 RP11-983G14.5 USP9YP18
OR4K15 RP5-905H7.4 RP11-578F21.13 OR5H2 CYP2A7P1 RP11-15J23.1 RPS27AP14 RP11-496I2.7 RP11-89A16.1 RP11-567B20.1 CTD-2230M5.1 AC004062.2 CTB-56J15.1 RP5-837O21.8 AC005033.6 OR4L1 MTND4P2 RP11-1277H1.3 RP11-88L20.1 TRBV17 AGPAT5P1 XGY1 OR10J7P RPS27P1 RBMY2JP
RP11-1030E3.2 RP11-593P24.4 RP4-552O12.1 TRAJ36 AC063976.2 RP11-360A9.3 DEFB105A TRAV35 PRR20A PRR20B PRR20D PRR20E RP11-80F22.8 PIGPP2 UBTFL7 UBE2V1P10 RP11-220H4.2 KIR2DL2 RP11-12D5.4 TRAV7 RP6-166C19.14 RP11-354B3.1 RP11-697E23.1 FTH1P14 KRTAP9-7
RP11-93K22.7 RP11-373D7.1 CTB-186H2.2 CTD-2272G21.1 OR8U3 RP11-715F10.6 AC087651.2 OR6M3P RP11-515C16.7 CH17-132F21.4 OR10D4P RP11-341G2.3 RP11-313E19.1 RP11-762J3.1 RP11-164O23.5 RP11-26F2.2 OR2A15P RP11-157B13.13 RP11-157B13.3 YWHAQP9 CRIPTOP1 RP11-536P16.8 CFTRP1 OR5M9 RBMY2OP
SEPTIN14P1 USP9YP12 DEFT1P RP11-143N13.4 RP11-432M8.7 RP11-89M20.1 OR6K4P AF003529.2 OR52E1 OR51F3P RP11-341A22.1 OR4C2P OR6C65 DUX4L31 RP1-302D9.5 CTC-320C6.1 OR4U1P OR10AK1P RP11-485O14.1 UBA52P9 RP11-167H9.1 RBMY2XP ART2BP RP11-864G5.8 LRRC34P2
RARRES2P9 OR5BE1P RP11-554L12.3 SRGNP1 RP11-703P11.1 OR5M1 RP11-111N20.4 RP11-379J13.1 RP11-484M3.5 MRPL42P6 SLC2AXP1 OR5W1P CUX2P1 AC007115.3 IGKV2-19 RP11-665E10.1 IGHV3-57 GS1-466O4.5 AC011233.2 AL133475.1 OR4A18P RP11-361A23.1 RP11-536C10.2 SULT1C2P2 RNF138P2
